Organism: Homo sapiens
Source: Enrichr library Rummagene transcription factors
Set type: gene sets mined from supplementary tables of open-access papers
Resource: https://rummagene.com/

Genes (23):
CASR CCNA1 CLDN6 EDNRB ERLIN2 EYA4 FAM162B FBRSL1 FHL3 GAREM1 GFI1 HOXD11 HPDL NID2 NTM PDPN POPDC3 QPCT SHISA3 SOX1 SPATA32 TWIST1 ZNF471

Set: PMC4529346-cam40004-1079-sd1.pdf-7-HOXA11AS HOXA11 HOXA11
Study: PMC4529346
